Transcription factor: PAX9 (paired box 9)
Species: Homo sapiens
Database: ChEA3 tissue library, circulatory
Content: genes co-expressed with the factor in samples of this tissue

Co-expressed genes (300):
HNRNPCP1, RIOX1, RND2, NLRP8, DUXAP7, ZSCAN4, SEZ6, RP11-613H2.2, FABP5P3, AC005086.2, RP11-628J14.1, TEDDM1, FGF8, DPP6, CLEC3A, SHH, PSPN, EYA1, KLHDC7A, RPL7P41, OPRK1, CPEB1, RP11-362F19.2, RP11-835E18.4, AC013470.8,
SERPINB10, KAT7, CACNA1E, AARS1P1, ABC12-47043100G14.2, ABHD17AP7, AC003958.6, AC004062.2, AC004866.1, AC005040.3, AC005042.1, AC005176.1, AC005176.3, AC005178.1, AC005626.3, AC005741.2, AC005777.3, AC005794.1, AC006070.12, AC006133.7, AC006328.1, AC006328.9, AC006335.10, AC006390.4, AC006499.9,
AC007115.3, AC007322.1, AC007322.3, AC007322.5, AC007742.3, AC007967.2, AC007967.4, AC008622.1, AC008641.1, AC008984.7, AC009161.1, LINC03052, AC009237.6, AC009477.7, AC009480.4, AC009491.1, AC009892.2, AC009947.5, AC009969.1, AC010086.5, AC010141.1, AC010141.6, AC010141.8, AC010154.2, AC010518.2,
AC010518.3, AC011233.2, AC011380.1, AC012005.2, AC012075.1, AC012363.1, AC013410.2, AC013442.1, AC015818.6, AC016734.1, AC018696.4, AC018880.1, AC018902.1, AC019185.3, AC022210.1, AC023274.4, AC023274.6, AC024082.3, AC026449.1, AC027124.2, AC027124.3, AC053503.2, AC055866.1, AC062016.3, AC063956.1,
AC063956.2, AC068287.1, AC069499.1, AC073130.2, AC073464.6, AC078974.2, AC087499.8, AC087651.1, AC090955.5, AC091069.1, AC091304.1, AC092170.1, AC092601.1, AC092628.3, AC097463.2, AC097499.2, AC098784.1, AC103563.3, AC103563.6, AC104581.1, AC105009.1, AC106901.1, AC112719.1, AC114755.2, AC126407.1,
AC127391.3, AC133104.2, AC136616.3, AC137675.1, AC138623.1, AC171558.2, ADAM20P3, AF196972.10, AF228730.5, AF238380.8, AGPAT5P1, AL031601.4, AL049872.1, AL135842.1, AL138751.1, AL158839.1, AL162426.1, AL356135.1, AL591704.7, AL645922.1, AP000244.11, AP000350.8, AP000567.27, AP000648.3, AP000705.6,
AP000859.4, AP001506.1, AP001888.1, AP006294.2, AP1B1P2, APOOP3, ARAFP1, ARAFP2, ARAFP3, ARL2BPP7, ARL2BPP8, ARL5AP1, ATP5MC1P8, ATP6V0E1P4, B3GNT2P1, BCRP9, BNIP3P31, BOD1P2, BOLA3P1, BPY2DP, BRD9P1, BRK1P2, BRWD1P1, BRWD1P2, BTBD7P2,
BTG4P1, BUB1P1, C1QL1P1, CDRT15P5, C2orf69P4, CALML5, CDY12P, CDY13P, CDY14P, CDY15P, CDY17P, CDY19P, CDY1B, CDY23P, CDY2B, CDY5P, CDY8P, CDY9P, CEND1P1, CFTRP3, CH17-132F21.4, CH17-184J24.2, CH17-184J24.3, CH17-184J24.4, CH17-184J24.5,
CH17-212P11.6, CH17-212P11.8, CH17-220P3.1, CH17-220P3.2, CH17-220P3.3, CH17-223I5.1, CH17-223I5.10, CH17-223I5.7, CH17-333M13.2, CH17-60O17.6, CHEK2P3, CHEK2P4, CLUHP2, COX6CP8, CR753845.1, CR759815.1, CR847794.1, CRIP1P1, CRYGEP, CRYGGP, CST11, CST9LP2, CSTP1, CT45A8, CT45A9,
CT476828.1, CT476828.10, CT476828.11, CT476828.12, CT476828.13, CT476828.14, CT476828.15, CT476828.16, CT476828.17, CT476828.18, CT476828.19, CT476828.2, CT476828.22, CT476828.23, CT476828.24, CT476828.25, CT476828.3, CT476828.4, CT476828.6, CT476828.7, CT476828.8, CT476828.9, CT47A1, CT47A10, CT47A2,
CT47A3, CT47A4, CT47A5, CT47A6, CT47A7, CT47A8, CT47A9, CTA-21C21.1, CTA-415G2.2, CTB-47B8.4, CTB-60E11.12, CTB-83J4.3, CTC-233O10.1, CTC-258N23.3, CTC-281M20.3, CTC-394G3.1, CTC-457E21.4, CTC-457E21.7, CTC-550B14.10, CTC-575C13.3, CTC-661I16.2, CTD-2008P7.7, CTD-2031P19.4, CTD-2054H24.1, CTD-2057D4.2,
CTD-2132H18.3, CTD-2132H18.5, CTD-2151A2.2, CTD-2151A2.3, CTD-2151L9.2, CTD-2194M22.1, CTD-2197M16.1, CTD-2267G17.2, CTD-2302A16.2, CTD-2331H12.9, CTD-2335L22.6, CTD-2356P16.6, CTD-2358C21.2, CTD-2533K21.1, CTD-2535P7.2, CTD-2537L20.1, CTD-2538G9.3, CTD-2564P9.3, CTD-2616J11.15, CTD-3073N11.7, CTD-3216D2.4, CXorf51B, CYB5AP5, CYCSP12, CYCSP22
